# ovarian hyperstimulation syndrome

Organism: Danio rerio
Source: Alliance of Genome Resources disease annotations
Evidence codes: IEA electronic annotation

An ovarian disease that is characterized by cystic enlargement of the ovaries and a fluid shift from the intravascular to the third space and has symptom abdominal pain, has symptom nausea and has symptom vomiting. This disease is an iatrogenic complication of assisted reproduction technology.

Associated genes (12):
- drd2a (dopamine receptor D2a): implicated via orthology, IEA based on Drd2 (Rno)
- drd2b (dopamine receptor D2b): implicated via orthology, IEA based on Drd2 (Rno)
- f3a (coagulation factor III, tissue factor a): marker via orthology, IEA based on F3 (Hsa)
- f3b (coagulation factor III, tissue factor b): marker via orthology, IEA based on F3 (Hsa)
- fshr (follicle stimulating hormone receptor): implicated via orthology, IEA based on FSHR (Hsa)
- il6 (interleukin 6 (interferon, beta 2)): marker via orthology, IEA based on IL6 (Hsa)
- kdr (kinase insert domain receptor (a type III receptor tyrosine kinase)): marker via orthology, IEA based on Kdr (Rno)
- nr1h3 (nuclear receptor subfamily 1, group H, member 3): implicated via orthology, IEA based on Nr1h3 (Mmu)
- serpinf1 (serpin peptidase inhibitor, clade F (alpha-2 antiplasmin, pigment epithelium derived factor), member 1): implicated via orthology, IEA based on SERPINF1 (Hsa)
- tfpia (tissue factor pathway inhibitor a): marker via orthology, IEA based on TFPI (Hsa)
- vegfaa (vascular endothelial growth factor Aa): implicated via orthology, IEA based on Vegfa (Rno)
- vegfab (vascular endothelial growth factor Ab): implicated via orthology, IEA based on Vegfa (Rno)

Identifier: DOID:5425
Synonyms: OHSS; ovarian hyperstimulation syndrome, familial gestational spontaneous; ovarian hyperstimulation syndromes; ovarian response to FSH stimulation; secondary Meig's syndrome
Parent terms: is a ovarian disease; is a syndrome
